# tangier disease

Organism: Homo sapiens
Source: Harmonizome dataset DISEASES Text-mining Gene-Disease Association Evidence Scores
Set type: disease
Association: gene-disease associations from automated text-mining of biomedical literature
Measurement: association by text-mining

OMIM mapping confirmed by DO. [LS]. (Human Disease Ontology, DOID_1388)

Genes (61):
- ABCA1 (ATP binding cassette subfamily A member 1)
- LPA (lipoprotein(a))
- APOA1 (apolipoprotein A1)
- LCAT (lecithin-cholesterol acyltransferase)
- APOA2 (apolipoprotein A2)
- APOB (apolipoprotein B)
- ABCA7 (ATP binding cassette subfamily A member 7)
- ABCA4 (ATP binding cassette subfamily A member 4)
- NIPSNAP3A (nipsnap homolog 3A)
- APOC3 (apolipoprotein C3)
- ABCA3 (ATP binding cassette subfamily A member 3)
- ABCG1 (ATP binding cassette subfamily G member 1)
- NIPSNAP3B (nipsnap homolog 3B)
- APOE (apolipoprotein E)
- ABCA12 (ATP binding cassette subfamily A member 12)
- PLTP (phospholipid transfer protein)
- ABCG5 (ATP binding cassette subfamily G member 5)
- ABCA13 (ATP binding cassette subfamily A member 13)
- NR1H3 (nuclear receptor subfamily 1 group H member 3)
- ABCG8 (ATP binding cassette subfamily G member 8)
- SCARB1 (scavenger receptor class B member 1)
- APOF (apolipoprotein F)
- LPL (lipoprotein lipase)
- CETP (cholesteryl ester transfer protein)
- ZNF202 (zinc finger protein 202)
- TAP1 (transporter 1, ATP binding cassette subfamily B member)
- CHD1L (chromodomain helicase DNA binding protein 1 like)
- LDLR (low density lipoprotein receptor)
- LPCAT2 (lysophosphatidylcholine acyltransferase 2)
- SPINK5 (serine peptidase inhibitor Kazal type 5)
- WASL (WASP like actin nucleation promoting factor)
- ABCB4 (ATP binding cassette subfamily B member 4)
- APOD (apolipoprotein D)
- TGM5 (transglutaminase 5)
- HDLBP (high density lipoprotein binding protein)
- RAC2 (Rac family small GTPase 2)
- INSIG1 (insulin induced gene 1)
- PNLIP (pancreatic lipase)
- CDC42 (cell division cycle 42)
- FRMD6 (FERM domain containing 6)
- ABCA2 (ATP binding cassette subfamily A member 2)
- IGBP1 (immunoglobulin binding protein 1)
- ABCC1 (ATP binding cassette subfamily C member 1 (ABCC1 blood group))
- PLA2G7 (phospholipase A2 group VII)
- CNP (2',3'-cyclic nucleotide 3' phosphodiesterase)
- TFCP2 (transcription factor CP2)
- PON3 (paraoxonase 3)
- UBIAD1 (UbiA prenyltransferase domain containing 1)
- ALB (albumin)
- SP3 (Sp3 transcription factor)
- PCSK7 (proprotein convertase subtilisin/kexin type 7)
- SREBF1 (sterol regulatory element binding transcription factor 1)
- RHOB (ras homolog family member B)
- APOA4 (apolipoprotein A4)
- PPARA (peroxisome proliferator activated receptor alpha)
- PLA2G1B (phospholipase A2 group IB)
- ABCC8 (ATP binding cassette subfamily C member 8)
- APOA5 (apolipoprotein A5)
- PON2 (paraoxonase 2)
- FOXA2 (forkhead box A2)
- PKN1 (protein kinase N1)
